RP11-38P22.2
Homo sapiens, miEAA, NPInter mature

microRNAs (12):
hsa-miR-154-3p, hsa-miR-15b-5p, hsa-miR-16-1-3p, hsa-miR-195-3p, hsa-miR-300, hsa-miR-369-3p, hsa-miR-381-3p, hsa-miR-424-5p, hsa-miR-487a-3p, hsa-miR-497-3p, hsa-miR-503-3p, hsa-miR-542-3p
